Elevated expression in Bone cancer (cell line group)
Homo sapiens, Human Protein Atlas

Genes (345):
- COL23A1: (cancer enhanced, 5.2 nTPM)
- LONRF1: (cancer enhanced, 24.2 nTPM)
- TMEM132B: (cancer enriched, 7.4 nTPM)
- ADGRG7: (cancer enhanced, 1.8 nTPM)
- NUDT10: (group enriched, 6.2 nTPM)
- LMO3: (cancer enhanced, 16.5 nTPM)
- ACAN: (group enriched, 7.5 nTPM)
- TSPEAR: (cancer enhanced, 2.8 nTPM)
- GALNT17: (cancer enhanced, 9.7 nTPM)
- SERTM1: (group enriched, 5.2 nTPM)
- GABRR1: (group enriched, 3.3 nTPM)
- POU3F1: (cancer enriched, 19.8 nTPM)
- B4GALNT1: (cancer enhanced, 96.0 nTPM)
- COL21A1: (cancer enhanced, 9.0 nTPM)
- SLAIN1: (cancer enhanced, 55.4 nTPM)
- CACNG5: (cancer enhanced, 1.0 nTPM)
- IGF1: (group enriched, 7.3 nTPM)
- EGFLAM: (cancer enhanced, 37.6 nTPM)
- LRFN2: (cancer enhanced, 2.1 nTPM)
- CLVS2: (group enriched, 7.5 nTPM)
- FOXR1: (cancer enriched, 14.8 nTPM)
- XAGE5 (X antigen family member 5): (cancer enhanced, 2.5 nTPM)
- NELL2: (group enriched, 132.3 nTPM)
- CCKAR: (group enriched, 4.3 nTPM)
- JAKMIP2: (cancer enhanced, 24.7 nTPM)
- KRT40: (cancer enhanced, 11.2 nTPM)
- DUSP26: (cancer enhanced, 8.8 nTPM)
- TMEM229A: (group enriched, 9.8 nTPM)
- VAX1: (cancer enriched, 16.7 nTPM)
- DCD: (group enriched, 1.0 nTPM)
- SEMA5B: (cancer enhanced, 13.1 nTPM)
- AJAP1: (cancer enhanced, 7.8 nTPM)
- CCK: (group enriched, 82.2 nTPM)
- APCDD1: (cancer enhanced, 113.5 nTPM)
- SHANK1: (cancer enhanced, 6.4 nTPM)
- GABRQ: (cancer enhanced, 7.1 nTPM)
- OLFM2: (cancer enhanced, 39.5 nTPM)
- ASIC2: (group enriched, 4.9 nTPM)
- CACNA1G (calcium voltage-gated channel subunit alpha1 G): (cancer enhanced, 6.8 nTPM)
- SOX11: (group enriched, 12.9 nTPM)
- XKR4: (cancer enhanced, 4.8 nTPM)
- IL36B: (group enriched, 1.6 nTPM)
- PCDH17: (cancer enhanced, 11.2 nTPM)
- SAMD14: (cancer enhanced, 6.0 nTPM)
- PNMA3: (cancer enhanced, 2.4 nTPM)
- PCSK2: (cancer enhanced, 30.0 nTPM)
- MROH2A: (cancer enhanced, 2.0 nTPM)
- DNAH9: (group enriched, 1.9 nTPM)
- HOXC12: (cancer enhanced, 14.8 nTPM)
- PTPN5: (group enriched, 2.6 nTPM)
- HOXD10: (cancer enhanced, 27.6 nTPM)
- UNCX (UNC homeobox): (cancer enhanced, 1.0 nTPM)
- SYNDIG1: (cancer enhanced, 6.3 nTPM)
- KRT12: (cancer enhanced, 1.0 nTPM)
- SSX7 (SSX family member 7): (cancer enhanced, 1.1 nTPM)
- TMEM71: (cancer enhanced, 9.1 nTPM)
- NEXMIF: (cancer enhanced, 1.6 nTPM)
- PRSS35 (serine protease 35): (group enriched, 34.4 nTPM)
- TRAV6: (group enriched, 6.6 nTPM)
- LIN7A: (cancer enhanced, 9.1 nTPM)
- ADGRA1: (cancer enriched, 6.5 nTPM)
- STUM: (cancer enhanced, 2.4 nTPM)
- KCNAB3: (cancer enhanced, 8.0 nTPM)
- LRRC4B: (group enriched, 14.6 nTPM)
- AMER2 (APC membrane recruitment protein 2): (cancer enriched, 21.5 nTPM)
- FLRT2: (cancer enhanced, 27.1 nTPM)
- NPY1R: (group enriched, 57.1 nTPM)
- HAPSTR2 (HUWE1 associated protein modifying stress responses 2): (cancer enhanced, 1.1 nTPM)
- PTGER3: (cancer enriched, 47.6 nTPM)
- CACNA1I: (cancer enhanced, 2.8 nTPM)
- PRAC2: (group enriched, 16.3 nTPM)
- OLFM1: (cancer enhanced, 111.1 nTPM)
- PHOSPHO1: (cancer enriched, 39.9 nTPM)
- IGSF21: (cancer enhanced, 3.6 nTPM)
- HOXD13: (cancer enriched, 35.7 nTPM)
- SCNN1G: (cancer enriched, 13.8 nTPM)
- NRN1: (cancer enhanced, 90.3 nTPM)
- CRLF1: (cancer enhanced, 46.5 nTPM)
- NRGN: (cancer enhanced, 72.7 nTPM)
- EBF3: (cancer enhanced, 19.1 nTPM)
- SBSN: (group enriched, 38.8 nTPM)
- SLC30A3 (solute carrier family 30 member 3): (cancer enhanced, 6.9 nTPM)
- TLX1: (cancer enhanced, 7.5 nTPM)
- GRP: (group enriched, 180.1 nTPM)
- MAFB: (cancer enhanced, 29.3 nTPM)
- NKX2-4: (cancer enriched, 9.3 nTPM)
- TAFA5: (group enriched, 33.2 nTPM)
- ITGA10: (group enriched, 5.2 nTPM)
- TEKT2: (cancer enhanced, 3.2 nTPM)
- HS3ST4: (cancer enriched, 24.1 nTPM)
- TMEM271: (cancer enhanced, 2.1 nTPM)
- DCAF12L2: (cancer enhanced, 1.4 nTPM)
- C6: (cancer enhanced, 1.1 nTPM)
- CPA4: (cancer enhanced, 157.9 nTPM)
- NEUROD6 (neuronal differentiation 6): (cancer enriched, 17.2 nTPM)
- SLC16A11: (cancer enhanced, 1.3 nTPM)
- DCC: (group enriched, 6.9 nTPM)
- ITGB2: (group enriched, 64.2 nTPM)
- EZHIP: (group enriched, 1.9 nTPM)
- LRRC15: (cancer enhanced, 6.6 nTPM)
- LPAR4: (cancer enhanced, 2.0 nTPM)
- RAMP3: (group enriched, 12.3 nTPM)
- CHRNA4 (cholinergic receptor nicotinic alpha 4 subunit): (cancer enhanced, 1.0 nTPM)
- TRAV1-1 (T cell receptor alpha variable 1-1): (cancer enhanced, 1.0 nTPM)
- ADGRG2: (cancer enhanced, 16.6 nTPM)
- TSPAN11: (cancer enhanced, 11.3 nTPM)
- C1QL2: (cancer enriched, 1.5 nTPM)
- TRAV4: (group enriched, 2.0 nTPM)
- SOX6: (cancer enhanced, 10.3 nTPM)
- PRRX2: (cancer enhanced, 19.0 nTPM)
- ARX (aristaless related homeobox): (cancer enriched, 15.5 nTPM)
- GNA14 (G protein subunit alpha 14): (group enriched, 14.9 nTPM)
- CSDC2: (cancer enhanced, 5.6 nTPM)
- TSHZ3: (cancer enhanced, 21.1 nTPM)
- RCN3: (cancer enhanced, 127.6 nTPM)
- CACNG3 (calcium voltage-gated channel auxiliary subunit gamma 3): (cancer enriched, 3.6 nTPM)
- MBD3L3: (cancer enriched, 93.5 nTPM)
- FABP6 (fatty acid binding protein 6): (cancer enhanced, 62.8 nTPM)
- ADRB1: (cancer enriched, 7.9 nTPM)
- TBX5: (cancer enriched, 3.7 nTPM)
- ZCCHC12: (cancer enhanced, 8.6 nTPM)
- LRRC10B: (cancer enhanced, 4.0 nTPM)
- ITM2A: (group enriched, 184.6 nTPM)
- TBX15: (cancer enhanced, 13.0 nTPM)
- ROS1: (cancer enhanced, 8.7 nTPM)
- HS3ST2: (group enriched, 4.0 nTPM)
- MTNR1A: (cancer enhanced, 1.2 nTPM)
- NUDT11: (cancer enhanced, 37.7 nTPM)
- GAGE12B: (cancer enhanced, 135.1 nTPM)
- LIPI: (cancer enriched, 22.4 nTPM)
- RHOH: (group enriched, 37.1 nTPM)
- TRAV3: (group enriched, 14.6 nTPM)
- LRRC32: (group enriched, 4.0 nTPM)
- KCNE4: (cancer enhanced, 45.4 nTPM)
- CLEC4F: (cancer enhanced, 1.5 nTPM)
- CAMK1G: (group enriched, 8.2 nTPM)
- INS: (group enriched, 8.4 nTPM)
- ALX4: (cancer enriched, 20.7 nTPM)
- FCGRT: (cancer enhanced, 261.3 nTPM)
- RBM11: (cancer enriched, 24.3 nTPM)
- MYOM2: (group enriched, 8.7 nTPM)
- PDYN: (cancer enriched, 3.9 nTPM)
- PRRT4: (group enriched, 27.0 nTPM)
- PIWIL2 (piwi like RNA-mediated gene silencing 2): (cancer enhanced, 2.7 nTPM)
- PAX7: (cancer enriched, 52.8 nTPM)
- NPY5R: (cancer enriched, 6.8 nTPM)
- PAX3: (cancer enhanced, 9.9 nTPM)
- NDST4: (cancer enhanced, 6.4 nTPM)
- PATE2: (cancer enhanced, 1.4 nTPM)
- GYG2: (cancer enhanced, 42.5 nTPM)
- UTS2: (cancer enriched, 52.5 nTPM)
- CRABP1: (group enriched, 80.7 nTPM)
- DENND2C: (cancer enhanced, 10.3 nTPM)
- CDH11: (cancer enhanced, 102.5 nTPM)
- RASL12 (RAS like family 12): (cancer enhanced, 6.5 nTPM)
- ALPL: (cancer enhanced, 75.0 nTPM)
- DRD1: (cancer enhanced, 1.6 nTPM)
- BARHL2: (cancer enriched, 20.7 nTPM)
- GLI1: (group enriched, 31.1 nTPM)
- ATP2B3: (cancer enhanced, 4.9 nTPM)
- CALN1: (group enriched, 4.1 nTPM)
- PRAMEF1: (cancer enriched, 2.2 nTPM)
- NCKAP1L: (cancer enhanced, 54.5 nTPM)
- PRKCB: (cancer enhanced, 46.8 nTPM)
- MGAT4C: (cancer enhanced, 1.4 nTPM)
- BHLHE22: (group enriched, 27.3 nTPM)
- KASH5 (KASH domain containing 5): (cancer enriched, 5.2 nTPM)
- CLDN5: (cancer enhanced, 6.4 nTPM)
- ADAMTS4: (cancer enhanced, 8.1 nTPM)
- NKX2-2: (cancer enriched, 38.2 nTPM)
- RBFOX1 (RNA binding fox-1 homolog 1): (cancer enhanced, 3.8 nTPM)
- RAX: (cancer enriched, 3.5 nTPM)
- NTNG1: (cancer enhanced, 10.1 nTPM)
- LINGO1: (cancer enhanced, 65.3 nTPM)
- KCNA2: (group enriched, 8.0 nTPM)
- TNR: (cancer enhanced, 2.1 nTPM)
- FAT4: (cancer enhanced, 18.4 nTPM)
- NKX3-2: (cancer enhanced, 2.7 nTPM)
- SHISA6: (cancer enhanced, 6.7 nTPM)
- CCDC171: (cancer enhanced, 8.2 nTPM)
- SYN1: (cancer enhanced, 8.4 nTPM)
- PPP1R17: (cancer enhanced, 4.9 nTPM)
- HMCN1: (cancer enhanced, 64.8 nTPM)
- XG: (cancer enriched, 31.7 nTPM)
- SV2B: (cancer enhanced, 1.6 nTPM)
- RFPL4A: (cancer enhanced, 7.3 nTPM)
- TMEFF2: (group enriched, 17.2 nTPM)
- SLC7A10: (cancer enhanced, 1.5 nTPM)
- CPNE4: (cancer enriched, 8.9 nTPM)
- GDF10: (cancer enriched, 13.5 nTPM)
- LY6H: (cancer enhanced, 1.6 nTPM)
- TNFAIP6: (group enriched, 22.6 nTPM)
- VCX3B: (cancer enhanced, 7.6 nTPM)
- HAP1: (cancer enriched, 36.9 nTPM)
- NKX6-1: (cancer enriched, 17.4 nTPM)
- FRG2: (group enriched, 4.5 nTPM)
- SIAH3: (cancer enhanced, 2.8 nTPM)
- NPW: (cancer enhanced, 43.9 nTPM)
- AKAP7: (cancer enhanced, 27.7 nTPM)
- NTN3: (cancer enhanced, 2.3 nTPM)
- MFAP4: (cancer enhanced, 118.8 nTPM)
- SOX18: (cancer enhanced, 10.9 nTPM)
- ADRA1A: (cancer enriched, 4.1 nTPM)
- MBD3L2B: (cancer enriched, 1.1 nTPM)
- TMEM114: (cancer enriched, 21.6 nTPM)
- AK7: (cancer enhanced, 11.6 nTPM)
- SHISA7: (cancer enhanced, 1.7 nTPM)
- ENSG00000272297: (group enriched, 4.1 nTPM)
- KMO: (cancer enhanced, 26.3 nTPM)
- OLFML3: (cancer enhanced, 137.5 nTPM)
- JPH3: (cancer enhanced, 5.8 nTPM)
- CDH8: (cancer enhanced, 9.8 nTPM)
- ABHD6: (cancer enhanced, 53.5 nTPM)
- TTLL6: (cancer enhanced, 2.3 nTPM)
- CYYR1: (cancer enhanced, 14.6 nTPM)
- ASIP: (cancer enhanced, 4.5 nTPM)
- DLG2: (cancer enriched, 45.9 nTPM)
- GRIK3: (cancer enhanced, 11.1 nTPM)
- TEX11: (cancer enhanced, 3.4 nTPM)
- MBD3L5: (cancer enriched, 2.0 nTPM)
- KRTAP4-11: (cancer enriched, 1.4 nTPM)
- CD248: (group enriched, 137.0 nTPM)
- CNMD: (cancer enhanced, 1.1 nTPM)
- GAGE12H: (group enriched, 31.0 nTPM)
- TCERG1L: (cancer enhanced, 6.3 nTPM)
- STARD13: (cancer enhanced, 30.8 nTPM)
- FEZF1: (cancer enriched, 53.3 nTPM)
- FOXO6: (cancer enhanced, 1.4 nTPM)
- LRFN5: (cancer enhanced, 5.8 nTPM)
- DKK2: (group enriched, 35.1 nTPM)
- LDB2: (cancer enriched, 28.6 nTPM)
- HOXD11: (cancer enhanced, 15.1 nTPM)
- SLC24A2: (cancer enhanced, 1.0 nTPM)
- NXPH2: (cancer enhanced, 3.6 nTPM)
- NLRP5 (NLR family pyrin domain containing 5): (cancer enhanced, 1.3 nTPM)
- CCDC184: (group enriched, 2.4 nTPM)
- NEU4: (cancer enhanced, 3.2 nTPM)
- CALCB (calcitonin related polypeptide beta): (group enriched, 19.8 nTPM)
- PCDH8: (cancer enhanced, 4.6 nTPM)
- CLSTN2: (group enriched, 20.0 nTPM)
- RNF175: (cancer enhanced, 4.4 nTPM)
- ADRA1D: (cancer enriched, 27.8 nTPM)
- PREX1: (cancer enhanced, 56.6 nTPM)
- C22orf15: (cancer enhanced, 1.1 nTPM)
- POU1F1: (cancer enhanced, 1.1 nTPM)
- SYCP1: (cancer enriched, 21.5 nTPM)
- FRG2C: (cancer enhanced, 5.4 nTPM)
- HTR6: (cancer enhanced, 2.0 nTPM)
- PCDH11X: (cancer enhanced, 1.3 nTPM)
- SYT6: (cancer enhanced, 5.5 nTPM)
- DPYSL5: (group enriched, 32.9 nTPM)
- TUBA3C: (cancer enhanced, 25.0 nTPM)
- GSTM2: (cancer enhanced, 63.7 nTPM)
- ACTA2: (cancer enhanced, 252.0 nTPM)
- NPTXR: (cancer enhanced, 42.6 nTPM)
- RBFOX3: (cancer enhanced, 8.5 nTPM)
- PGLYRP2: (group enriched, 4.9 nTPM)
- FAM43B: (cancer enhanced, 3.3 nTPM)
- POU4F2: (cancer enhanced, 1.3 nTPM)
- TRAV1-2: (cancer enriched, 110.9 nTPM)
- FOXD3: (group enriched, 3.2 nTPM)
- BCL11B: (group enriched, 16.7 nTPM)
- PDE1B: (group enriched, 8.0 nTPM)
- PKNOX2: (group enriched, 5.5 nTPM)
- SPHKAP: (cancer enhanced, 1.4 nTPM)
- VMO1: (cancer enhanced, 4.9 nTPM)
- FBN3: (cancer enhanced, 3.9 nTPM)
- HSPB7: (cancer enhanced, 15.8 nTPM)
- MRO: (cancer enhanced, 1.9 nTPM)
- CBLN1: (cancer enhanced, 12.2 nTPM)
- TPTE2: (cancer enriched, 22.3 nTPM)
- APELA: (cancer enhanced, 7.7 nTPM)
- CD207: (cancer enhanced, 1.3 nTPM)
- CDH12: (cancer enhanced, 3.2 nTPM)
- MBD3L2: (cancer enhanced, 4.5 nTPM)
- OTX2: (cancer enhanced, 44.8 nTPM)
- GDF6: (group enriched, 31.8 nTPM)
- ESRRB: (cancer enhanced, 3.9 nTPM)
- TNN: (cancer enhanced, 1.2 nTPM)
- GSTM5: (group enriched, 2.8 nTPM)
- ANKRD63: (cancer enriched, 7.0 nTPM)
- DCHS1: (cancer enhanced, 12.8 nTPM)
- HOXD12: (cancer enhanced, 1.8 nTPM)
- SOX1 (SRY-box transcription factor 1): (group enriched, 5.5 nTPM)
- RFPL4AL1: (cancer enhanced, 2.7 nTPM)
- CSPG5: (cancer enhanced, 14.1 nTPM)
- HTR1F: (cancer enhanced, 1.4 nTPM)
- CENPVL3: (cancer enriched, 8.9 nTPM)
- SLCO5A1: (cancer enhanced, 19.5 nTPM)
- NR0B1: (cancer enhanced, 57.1 nTPM)
- CTCFL: (group enriched, 19.0 nTPM)
- OR4E2: (cancer enriched, 2.5 nTPM)
- POU3F2: (cancer enhanced, 28.3 nTPM)
- ZFPM2: (cancer enhanced, 4.3 nTPM)
- ANKRD24: (cancer enhanced, 5.3 nTPM)
- CER1: (group enriched, 5.6 nTPM)
- TMEM233: (group enriched, 1.5 nTPM)
- CDH23: (cancer enhanced, 9.7 nTPM)
- NTM: (cancer enhanced, 21.7 nTPM)
- DAB1: (cancer enriched, 20.5 nTPM)
- MDFI: (cancer enhanced, 126.1 nTPM)
- KCNE3 (potassium voltage-gated channel subfamily E regulatory subunit 3): (cancer enhanced, 68.1 nTPM)
- MAPT: (group enriched, 46.4 nTPM)
- HOXD9 (homeobox D9): (cancer enhanced, 23.4 nTPM)
- TAFA2: (cancer enhanced, 3.7 nTPM)
- CHAT: (group enriched, 3.8 nTPM)
- LOXHD1: (cancer enriched, 49.3 nTPM)
- SLITRK3: (cancer enhanced, 10.6 nTPM)
- UGT3A2: (cancer enriched, 178.0 nTPM)
- LBX1: (cancer enhanced, 5.0 nTPM)
- PKP1: (cancer enhanced, 160.4 nTPM)
- DLX4: (cancer enhanced, 9.0 nTPM)
- CYP4F22: (cancer enriched, 42.8 nTPM)
- CUX2: (cancer enhanced, 8.6 nTPM)
- ADRB3: (cancer enriched, 17.7 nTPM)
- MEIOB (meiosis specific with OB-fold): (cancer enhanced, 19.3 nTPM)
- SYNPR: (group enriched, 9.0 nTPM)
- ADGRA2: (cancer enhanced, 29.9 nTPM)
- SEZ6L: (group enriched, 23.7 nTPM)
- TRMT9B: (cancer enriched, 47.9 nTPM)
- SLC24A3 (solute carrier family 24 member 3): (group enriched, 13.7 nTPM)
- ISM2: (cancer enhanced, 3.7 nTPM)
- EMILIN3: (cancer enhanced, 3.4 nTPM)
- ACTN2 (actinin alpha 2): (group enriched, 1.5 nTPM)
- ENPP3: (cancer enhanced, 4.1 nTPM)
- ESPNL: (cancer enhanced, 2.8 nTPM)
- GAS1: (cancer enhanced, 35.8 nTPM)
- KCNN1: (cancer enhanced, 16.2 nTPM)
- PROKR1 (prokineticin receptor 1): (group enriched, 3.4 nTPM)
- LMX1A: (cancer enhanced, 1.0 nTPM)
- TCF21: (group enriched, 13.1 nTPM)
- TFAP2B: (group enriched, 22.5 nTPM)
- BTBD17: (group enriched, 10.9 nTPM)
- ENPEP (glutamyl aminopeptidase): (cancer enhanced, 5.3 nTPM)
- LBH: (cancer enhanced, 140.9 nTPM)
- HOXC11: (cancer enhanced, 15.8 nTPM)
- LRRC4C: (cancer enhanced, 7.9 nTPM)
- OPCML: (cancer enhanced, 1.6 nTPM)
- PPP1R1A: (cancer enriched, 57.7 nTPM)
- SBSPON: (cancer enhanced, 8.8 nTPM)
- ARC: (group enriched, 9.7 nTPM)
- QRFPR: (cancer enhanced, 3.8 nTPM)
- GRM2: (cancer enriched, 2.8 nTPM)
- COL11A2: (group enriched, 2.7 nTPM)
- DACT2: (group enriched, 25.1 nTPM)
